Trmt11
Mus musculus, miEAA, miRTarBase mature

microRNAs (3):
mmu-miR-1949, mmu-miR-669f-3p, mmu-miR-1905
